# autosomal dominant intellectual developmental disorder 72

Organism: Caenorhabditis elegans
Source: Alliance of Genome Resources disease annotations
Evidence codes: IEA electronic annotation

An autosomal dominant intellectual developmental disorder characterized by developmental delay, predominant speech delay, autistic or attention-deficit/hyperactivity disorder features, overfriendliness, generalized hypotonia, overweight/obesity, and dysmorphic features that has material basis in heterozygous mutation in the SRRM2 gene on chromosome 16p13.

Associated genes (1):
- rsr-2 (SRRM2 protein homolog rsr-2): implicated via orthology, IEA based on SRRM2 (Hsa)

Identifier: DOID:0061045
Synonyms: intellectual developmental disorder, autosomal dominant 72; MRD72
Parent terms: is a autosomal dominant intellectual developmental disorder
